renal vesicle progenitor cell differentiation
Rattus norvegicus, Gene Ontology annotations

The process in which relatively unspecialized cells acquire specialized structural and/or functional features that characterize the renal vesicle progenitor cells of the kidney as it progresses from its formation to the mature state. A renal vesicle progenitor cell is a cell that will give rise to terminally differentiated cells of the renal vesicle without self-renewing.

Identifier: GO:0072184
Parent terms: is a cell differentiation involved in kidney development; part of renal vesicle development
Aspect: biological process
Evidence codes: ISO sequence orthology; ISS sequence or structural similarity

Genes annotated directly (1):
- Osr1 (odd-skipped related transcription factor 1): involved in, ISS; ISO
